Sodium/solute symporter, subgroup
Homo sapiens, Harmonizome dataset InterPro Predicted Protein Domain Annotations

Link: https://www.ebi.ac.uk/interpro/entry/IPR019900
Set type: protein domain
Association: protein-protein domain associations by sequence similarity to domain signatures
Measurement: association by computational motif search

Genes (10):
SLC5A1, SLC5A10, SLC5A11, SLC5A12, SLC5A2, SLC5A4, SLC5A5, SLC5A6, SLC5A8, SLC5A9
